Organism: Canis lupus familiaris
Source: Gene Ontology annotations
Aspect: molecular function
Evidence codes: IBA biological aspect of ancestor; IEA electronic annotation

Genes annotated directly (2):
- CLIC6 (chloride intracellular channel 6): enables, IBA; IEA
- GNAI1 (G protein subunit alpha i1): enables, IEA

GO term: D2 dopamine receptor binding
Binding to a D2 dopamine receptor.
Identifier: GO:0031749
Parent terms: is a dopamine receptor binding
